Organism: Gallus gallus
Source: Gene Ontology annotations
Aspect: molecular function
Evidence codes: IBA biological aspect of ancestor; IEA electronic annotation

Genes annotated directly (1):
- SMPD4: enables, IEA; IBA

GO term: sphingomyelin phosphodiesterase D activity
Catalysis of the reaction: H2O + sphingomyelin = ceramide 1-phosphate + choline + H+.
Identifier: GO:0050290
Parent terms: is a sphingomyelin phosphodiesterase activity
